regulation of odontoblast differentiation
Rattus norvegicus, Gene Ontology annotations

Any process that modulates the frequency, rate or extent of odontoblast differentiation.

Identifier: GO:1901329
Parent terms: is a regulation of epithelial cell differentiation
Regulates: regulates odontoblast differentiation
Child terms with annotated genes: negative regulation of odontoblast differentiation (1); positive regulation of odontoblast differentiation (7)
Aspect: biological process
Evidence codes: IDA direct assay; ISO sequence orthology

Genes annotated directly (3):
- Cebpb (CCAAT/enhancer binding protein beta): involved in, IDA PMID:15308669
- Dspp (dentin sialophosphoprotein): involved in, IDA PMID:15308669
- Nfe2l1 (NFE2 like bZIP transcription factor 1): involved in, ISO

Further genes annotated to more specific terms (8):
- Bmp2 (bone morphogenetic protein 2)
- Bmp4 (bone morphogenetic protein 4)
- Ctnnb1 (catenin beta 1)
- Ipo7 (importin 7)
- Lef1 (lymphoid enhancer binding factor 1)
- Msx1 (msh homeobox 1)
- Rptor (regulatory associated protein of MTOR, complex 1)
- Serpine1 (serpin family E member 1)
